microRNA set: enhancer sequence-specific DNA binding
Species: Homo sapiens
Database: miEAA, miRPathDB GO Molecular function mature

microRNAs (21):
hsa-miR-1207-5p, hsa-miR-125a-5p, hsa-miR-1296-3p, hsa-miR-138-5p, hsa-miR-139-5p, hsa-miR-145-5p, hsa-miR-15a-5p, hsa-miR-203a-3p, hsa-miR-214-3p, hsa-miR-223-3p, hsa-miR-27a-3p, hsa-miR-300, hsa-miR-3173-5p, hsa-miR-3936, hsa-miR-4763-3p, hsa-miR-518c-3p, hsa-miR-543, hsa-miR-582-5p, hsa-miR-6783-5p, hsa-miR-6799-3p, hsa-miR-9-5p
